actin cytoskeleton
Dictyostelium discoideum, Gene Ontology annotations

The part of the cytoskeleton (the internal framework of a cell) composed of actin and associated proteins. Includes actin cytoskeleton-associated complexes.

Identifier: GO:0015629
Parent terms: is a cytoskeleton
Child terms with annotated genes: dynactin complex (7); actin filament (50); Arp2/3 protein complex (7); F-actin capping protein complex (2); myosin complex (18); cortical actin cytoskeleton (71); actin filament bundle (8); actomyosin (9); actin wave (6); actin-based cell projection (37)
Aspect: cellular component
Evidence codes: IBA biological aspect of ancestor; IC inferred by curator; IDA direct assay; IEA electronic annotation; ISS sequence or structural similarity; TAS traceable author statement

Genes annotated directly (59):
- cbpA (calcium-binding protein): is active in, IDA (existence overlaps aggregation involved in sorocarp development) PMID:10896781
- cofD-1 (hypothetical protein): is active in, IBA | located in, IEA; ISS
- DDB_G0287875 (ras association domain-containing protein): located in, IDA PMID:37121129
- act10 (hypothetical protein): is active in, IDA PMID:1057168; IBA
- sgcA (guanylyl cyclase): colocalizes with, IDA PMID:16790492
- proB (profilin II): part of, TAS PMID:15726806
- myoA (class I myosin): is active in, IDA PMID:26801966; IBA | located in, IEA
- spkA-1 (ARK family protein kinase): located in, IDA PMID:14593072
- ctxB (cortexillin II): is active in, IDA PMID:22114350 | located in, IEA
- act16 (hypothetical protein): is active in, IDA PMID:1057168; IBA
- act1 (hypothetical protein): is active in, IDA PMID:1057168; IBA
- coaA (actin binding protein): located in, IC PMID:8293475
- cofA (hypothetical protein): is active in, IBA | located in, IDA PMID:7738034; IEA
- act12 (hypothetical protein): is active in, IDA PMID:1057168; IBA
- spkA-2 (ARK family protein kinase): located in, IDA PMID:14593072
- act23 (hypothetical protein): is active in, IBA | located in, ISS; IEA
- scrA (hypothetical protein): located in, TAS PMID:15726806
- act6 (hypothetical protein): is active in, IDA PMID:1057168; IBA
- cofC-1 (hypothetical protein): is active in, IBA | located in, IDA PMID:11683919; IEA
- ahhA (alpha adducin): located in, ISS PMID:16741867
- cofC-2 (hypothetical protein): is active in, IBA | located in, IDA PMID:11683919; IEA
- cofE (hypothetical protein): is active in, IBA | located in, IEA; ISS
- act18 (hypothetical protein): is active in, IBA | located in, IEA; ISS PMID:3003365
- act9 (hypothetical protein): is active in, IDA PMID:1057168; IBA
- corA (WD-40 repeat-containing protein): is active in, IDA PMID:1661669; IDA PMID:8380174
- act7 (hypothetical protein): is active in, IDA PMID:1057168; IBA
- DDB_G0294557 (hypothetical protein): colocalizes with, IDA PMID:24807902
- act13 (hypothetical protein): is active in, IDA PMID:1057168; IBA
- abpC (actin binding protein): colocalizes with, IDA PMID:14711408; IDA PMID:15527790
- arpC (actin related protein 3): is active in, IDA (existence overlaps response to cAMP) PMID:11807934 | located in, IEA
- act2 (hypothetical protein): is active in, IDA PMID:1057168; IBA
- svkA (STE20 family protein kinase): located in, IDA PMID:9582328
- proA (profilin I): colocalizes with, TAS PMID:15726806
- wasA (Wiscott-Aldrich syndrome protein): located in, IDA PMID:15728724
- act20 (hypothetical protein): is active in, IDA PMID:1057168; IBA
- carmil (leucine-rich repeat-containing protein): part of, TAS PMID:15726806
- limE (LIM-type zinc finger-containing protein): is active in, IBA | located in, IDA PMID:15527790
- forH (actin binding protein): is active in, IBA | located in, IDA PMID:15908944
- ctxA (actin binding protein): is active in, IDA PMID:22114350 | located in, IEA
- act25 (hypothetical protein): is active in, IBA | located in, ISS; IEA
- hatA (actin binding protein): is active in, IBA | located in, IDA PMID:2914932
- act17 (hypothetical protein): is active in, IBA | located in, ISS PMID:293714
- act11 (hypothetical protein): is active in, IDA PMID:1057168; IBA
- forF (actin binding protein): is active in, IDA (part of pseudopodium) PMID:24331584; IBA
- proC (profilin III): part of, TAS PMID:15726806
- act21 (hypothetical protein): is active in, IDA PMID:1057168; IBA
- act8 (hypothetical protein): is active in, IDA PMID:1057168; IBA
- sadA (substrate adhesion molecule): colocalizes with, IDA PMID:21441344
- frmA (FERM domain-containing protein): located in, IDA PMID:18349074
- cofD-2 (hypothetical protein): is active in, IBA | located in, IEA; ISS
- act15 (hypothetical protein): is active in, IDA PMID:1057168; IBA
- act5 (hypothetical protein): is active in, IDA PMID:1057168; IBA
- act14 (hypothetical protein): is active in, IDA PMID:1057168; IBA
- act4 (hypothetical protein): is active in, IDA PMID:1057168; IBA
- act19 (hypothetical protein): is active in, IDA PMID:1057168; IBA
- ndkC-2 (NDP kinase): colocalizes with, IDA PMID:21991393
- forB (actin binding protein): is active in, IBA | part of, TAS PMID:15726806
- ndkC-1 (NDP kinase): colocalizes with, IDA PMID:21991393
- sevA (hypothetical protein): is active in, IBA | located in, TAS PMID:2191567

Genes annotated directly: is active in, IBA (32):
act31, act33, DDB_G0267974, DDB_G0274997, DDB_G0276005, DDB_G0279449, DDB_G0281049, DDB_G0282859, DDB_G0290575, DDB_G0293708, fia, forA, forD, forE, gnrA, gnrB, gnrC, hatB, hatC, limD1, myoB, myoD, myoG, myoH, myoI,
myoJ, myoK, myoM, vilA, vilB, vilC, vilD

Genes annotated directly: located in, IEA (8):
- arcA (actin related protein 2/3 complex, 41 kDa subunit)
- arcB (actin related protein 2/3 complex, 34 kDa subunit)
- arcD (actin related protein 2/3 complex, 20 kDa subunit)
- arcE (actin related protein 2/3 complex, 16 kDa subunit)
- arpB (actin related protein 2)
- calB (calmodulin-like protein)
- DDB_G0284957 (hypothetical protein)
- mlcR (Regulatory myosin light chain)

Genes annotated directly: is active in, IBA | located in, ISS (7):
act22, act24, act26, act27, act28, act3, cofF

Genes annotated directly: located in, ISS (4):
act29 twfA vps16 vps18

Genes annotated directly: is active in, IBA | located in, IEA (4):
cofB myoE myoF myoC

Further genes annotated to more specific terms (76):
trap1, DDB_G0270132, fimD, hspB, dynB, dlpB, hipA, pirA, abiA, mlcD, cadA, DDB_G0277615, acpA, abpD, frpA, efaAII, corB, ak1, DDB_G0290593, forG, arpA, dynE, vasP, forC, DDB_G0279649,
mhkD, abpE-1, mhkC, pats1, abpE-2, fimA, acpB, paxB, mhkB, DDB_G0283837, sahA, DDB_G0283441, dlpA, gapA, mhkA, DDB_G0281803, csaA, DDB_G0275731, fip-1, DDB_G0290921, pldB, DDB_G0274805, napA, DDB_G0295683, efaAI,
dynF, DDB_G0277115, dynC, abpB, mlcB, gmfA, DDB_G0268062, limC, fip-2, mlcE, elmoE, arpH, DDB_G0281669, talA, hspc300, racG, kif5, abpA, DDB_G0270134, enlA, mhcA, DAip1, arcC, DDB_G0272368, cbpB,
dynD
